Organism: Rattus norvegicus
Source: NCI-Nature Pathway Interaction Database, Enrichment Map gene sets
Note: members projected from human orthologs

Genes (62):
Pfkfb3, Igfbp1, Bhlhe41, Ca9, Bhlhe40, Nos2, Bnip3, Itgb2, Eno1, Tert, Arnt, Creb1, Abcg2, Sp1, Nt5e, Abcb1a, Aldoa, Pgk1, Ndrg1, Mcl1, Gck, Cops5, Tf, Hdac7, Smad4,
Akt1, Hk2, Rora, Plin2, Cp, Npm1, Serpine1, Tff3, Fos, Lep, Ets1, Cited2, Egln3, Smad3, Adm, Hif1a, Pfkl, Pgm1, Tfrc, Epo, Cxcr4, Gata2, Hnf4a, Jun, Pkm,
Ncoa2, Cxcl12, Hmox1, Id2, Vegfa, Slc2a1, Ncoa1, Egln1, Crebbp, Fech, Edn1, Furin

Pathway: HIF-1-alpha transcription factor network
